Organism: Caenorhabditis elegans
Source: Gene Ontology annotations
Aspect: molecular function
Evidence codes: IBA biological aspect of ancestor; IEA electronic annotation; ISS sequence or structural similarity

Genes annotated directly (2):
- nmat-2: enables, IEA; ISS; IBA
- nmat-1: enables, IEA; IBA

GO term: nicotinate-nucleotide adenylyltransferase activity
Catalysis of the reaction: nicotinate beta-D-ribonucleotide + ATP + H+ = deamido-NAD+ + diphosphate.
Identifier: GO:0004515
Synonyms: ATP:nicotinate-nucleotide adenylyltransferase activity
Parent terms: is a adenylyltransferase activity
